Disease: Thyroid Neoplasm
Species: Homo sapiens
Database: DisGeNET, curated associations
UMLS: C0040136
Class: Neoplastic Process

Associated genes (37):
- BRAF (B-Raf proto-oncogene, serine/threonine kinase): score 0.70; CGI, CTD; 6 papers
- RET (ret proto-oncogene): score 0.70; CGI, CTD; 1 papers
- KRAS (KRas proto-oncogene, GTPase): score 0.68; CGI, CTD; 1 papers
- NRAS (NRAS proto-oncogene, GTPase): score 0.48; CGI; 0 papers
- HRAS (HRas proto-oncogene, GTPase): score 0.46; CTD; 1 papers
- CCND1 (cyclin D1): score 0.40; CTD; 1 papers
- MSH6 (mutS homolog 6): score 0.40; CTD; 1 papers
- CXCL8 (C-X-C motif chemokine ligand 8): score 0.40; CTD; 1 papers
- PPARG (peroxisome proliferator activated receptor gamma): score 0.40; CTD; 1 papers
- SLC5A5 (solute carrier family 5 member 5): score 0.40; CTD; 2 papers
- TERT (telomerase reverse transcriptase): score 0.40; CTD; 1 papers
- TP53 (tumor protein p53): score 0.40; CTD; 1 papers
- TSHR (thyroid stimulating hormone receptor): score 0.40; CTD; 2 papers
- NCOA4 (nuclear receptor coactivator 4): score 0.38; CTD; 1 papers
- PTGS2 (prostaglandin-endoperoxide synthase 2): score 0.36; CTD; 1 papers
- TPM3 (tropomyosin 3): score 0.36; CTD; 1 papers
- PRKAR1A (protein kinase cAMP-dependent type I regulatory subunit alpha): score 0.35; CGI; 0 papers
- RAP1GAP (RAP1 GTPase activating protein): score 0.35; CTD; 1 papers
- HIF1A (hypoxia inducible factor 1 subunit alpha): score 0.34; CTD; 1 papers
- IL6 (interleukin 6): score 0.33; CTD; 1 papers
- CCL2 (C-C motif chemokine ligand 2): score 0.33; CTD; 1 papers
- TNF (tumor necrosis factor): score 0.33; CTD; 1 papers
- ENPP2 (ectonucleotide pyrophosphatase/phosphodiesterase 2): score 0.32; CTD; 1 papers
- EPO (erythropoietin): score 0.31; CTD; 1 papers
- EPOR (erythropoietin receptor): score 0.31; CTD; 1 papers
- IL1B (interleukin 1 beta): score 0.31; CTD; 1 papers
- CXCL10 (C-X-C motif chemokine ligand 10): score 0.31; CTD; 1 papers
- PRDM2 (PR/SET domain 2): score 0.31; CTD; 1 papers
- CSF2 (colony stimulating factor 2): score 0.30; CTD; 1 papers
- HPGD (15-hydroxyprostaglandin dehydrogenase): score 0.30; CTD; 1 papers
- IFNA2 (interferon alpha 2): score 0.30; CTD; 1 papers
- PDGFA (platelet derived growth factor subunit A): score 0.30; CTD; 1 papers
- RXRA (retinoid X receptor alpha): score 0.30; CTD; 1 papers
- TPR (translocated promoter region, nuclear basket protein): score 0.30; CTD; 1 papers
- BRD4 (bromodomain containing 4): score 0.30; CTD; 1 papers
- PTGES2 (prostaglandin E synthase 2): score 0.30; CTD; 1 papers
- TCF7L1 (transcription factor 7 like 1): score 0.30; CTD; 1 papers
